# aspartate metabolic process (GO:0006531)

Organism: Drosophila melanogaster
Source: FlyEnrichr library GO Biological Process GeneRIF Predicted zscore
Set type: genes predicted for the term from their co-expression with genes already linked to it

Genes (120):
- 5-HT1A (5-hydroxytryptamine (serotonin) receptor 1A)
- 5-HT2B (5-hydroxytryptamine (serotonin) receptor 2B)
- Ace (Acetylcholine esterase)
- Actbeta (Activin-beta)
- Alk (Anaplastic lymphoma kinase)
- Aplip1 (APPL-interacting protein 1)
- Appl (beta amyloid protein precursor-like)
- Arr2 (Arrestin 2)
- bchs (blue cheese)
- bdl (borderless)
- beta-Spec (beta Spectrin)
- boss (bride of sevenless)
- brp (bruchpilot)
- Ca-alpha1D (Ca[2+]-channel protein alpha[[1]] subunit D)
- Cadps (Calcium-dependent secretion activator)
- CaMKII (Calcium/calmodulin-dependent protein kinase II)
- CASK (CASK)
- Cds (CDP-diacylglycerol synthase)
- cmpy (crimpy)
- comt (comatose)
- Cow (Carrier of Wingless)
- cpx (complexin)
- csw (corkscrew)
- Culd (CUB and LDLa domain)
- Dab (Disabled)
- Dfd (Deformed)
- dnr1 (defense repressor 1)
- DopEcR (Dopamine/Ecdysteroid receptor)
- Dscam2 (Down syndrome cell adhesion molecule 2)
- elav (embryonic lethal abnormal vision)
- EndoA (Endophilin A)
- eys (eyes shut)
- Fbxl4 (F box and leucine-rich-repeat gene 4)
- Fife (fife)
- fred (friend of echinoid)
- futsch (futsch)
- fwe (flower)
- Galphao (G protein alpha subunit o)
- Galphaq (G protein alpha subunit q)
- Gfrl (Glial cell line-derived neurotrophic family receptor-like)
- Ggamma1 (G protein gamma subunit 1)
- GluClalpha (Glutamate-gated chloride channel subunit alpha)
- hiw (highwire)
- Hs3st-A (Heparan sulfate 3-O sulfotransferase-A)
- hth (homothorax)
- inaD (inactivation no afterpotential D)
- Khc-73 (Kinesin heavy chain 73)
- lap (like-AP180)
- Lar (Leukocyte-antigen-related-like)
- List (Lithium-inducible SLC6 transporter)
- Lrp4 (LDL receptor related protein 4)
- mbl (muscleblind)
- mGluR (metabotropic Glutamate Receptor)
- Mhcl (Myosin heavy chain-like)
- miple1 (midkine and pleiotrophin 1)
- Mob2 (Mob2)
- na (narrow abdomen)
- NaCP60E (Na channel protein 60E)
- Nep3 (Neprilysin 3)
- ninaB (neither inactivation nor afterpotential B)
- ninaC (neither inactivation nor afterpotential C)
- Nlg2 (Neuroligin 2)
- norpA (no receptor potential A)
- Nrx-1 (Neurexin 1)
- nSyb (neuronal Synaptobrevin)
- nwk (nervous wreck)
- oc (ocelliless)
- Octalpha2R (alpha2-adrenergic-like octopamine receptor)
- pan (pangolin)
- Pdh (Photoreceptor dehydrogenase)
- Pdp1 (PAR-domain protein 1)
- Pi4KIIIalpha (Phosphatidylinositol 4-kinase III alpha)
- Pph13 (PvuII-PstI homology 13)
- ps (pasilla)
- Pur-alpha (Purine-rich binding protein-alpha)
- Pvf3 (PDGF- and VEGF-related factor 3)
- qvr (quiver)
- Rab3 (Rab3)
- RabX4 (RabX4)
- Rbfox1 (RNA-binding Fox protein 1)
- Rbp (RIM-binding protein)
- repo (reversed polarity)
- rg (rugose)
- Rh5 (Rhodopsin 5)
- Rh7 (Rhodopsin 7)
- RhoGAP100F (Rho GTPase activating protein at 100F)
- rtp (retinophilin)
- rut (rutabaga)
- Schip1 (Schwannomin interacting protein 1)
- sdt (stardust)
- Sema1a (Semaphorin 1a)
- sgg (shaggy)
- Sh (Shaker)
- shakB (shaking B)
- Shal (Shaker cognate l)
- shi (shibire)
- side (sidestep)
- Sik2 (Salt-inducible kinase 2)
- siz (schizo)
- sky (skywalker)
- slo (slowpoke)
- Snap25 (Synaptosomal-associated protein 25kDa)
- stmA (stambha A)
- syd (sunday driver)
- Syn (Synapsin)
- Syt1 (Synaptotagmin 1)
- Syt4 (Synaptotagmin 4)
- t (tan)
- tau (tau)
- Ten-a (Tenascin accessory)
- ths (thisbe)
- tow (target of wingless)
- trpl (transient receptor potential-like)
- Tusp (tusp)
- tutl (turtle)
- unc-104 (uncoordinated-104)
- unc-13 (unc-13)
- unc79 (uncoordinated 79)
- unc80 (uncoordinated 80)
- wit (wishful thinking)
